# increased platelet aggregation

Organism: Mus musculus (genes given as human orthologs)
Source: Harmonizome dataset MPO Gene-Phenotype Associations
Set type: phenotype
Association: gene-phenotype associations from phenotyping studies of knockout mice
Measurement: association by various assays depending on phenotype

increase in the ability of one platelet to one or more other platelets via adhesion molecules (Mammalian Phenotype Ontology, MP_0009586)

Genes (9):
ADORA2A, ALOX12, GDF15, GPX3, PDLIM1, PRKCQ, SEPTIN5, SVIL, VASP

Link: http://www.informatics.jax.org/searches/Phat.cgi?id=MP:0009586
